Set: Multiple carboxylase deficiency late onset
Species: Homo sapiens
Database: Enrichr library Rare Diseases AutoRIF ARCHS4 Predictions
Set type: genes associated with a disease
Resource: https://amp.pharm.mssm.edu/geneshot/

Genes (200):
A1CF, AADAC, ABCB11, ABCB4, ABCC6, ABCG5, ABCG8, ACOT12, ACOX2, ACSM2A, ACSM2B, ACSM5, ADH1A, ADH1B, ADH1C, ADH4, ADH6, AFM, AGT, AGXT, AGXT2, AKR1C4, ALB, ALDH1L1, ALDH2,
ALDH4A1, AMBP, ANG, ANGPTL3, AOX1, APCS, APOA5, APOC1, APOC2, APOC3, APOC4-APOC2, APOF, APOH, ARG1, ARHGEF10L, ASGR1, ASGR2, ASL, BAAT, BHMT, BHMT2, C2, C3, C3P1, C4A,
C4B, C4BPA, C5, C6, C8A, C8B, C9, CES1, CFB, CFH, CFHR1, CFHR2, CFHR3, CFHR4, CFHR5, CFI, CPB2, CYP2A6, CYP2B6, CYP2C18, CYP2C8, CYP2C9, CYP2D6, CYP2E1, CYP4A11,
CYP4A22, CYP4F2, CYP8B1, DMGDH, DPYS, EHHADH, ENTPD5, EPHX1, F11, F12, F13B, F2, F5, F7, F9, FCN2, FGA, FGB, FGG, FGL1, FMO3, FMO5, FTCD, G6PC1, GATM,
GBP7, GC, GCKR, GJB1, GLYAT, GLYATL1, GLYCTK, GNMT, GPT, GYS2, HABP2, HAO1, HAO2, HGD, HGFAC, HNF4A, HP, HPD, HPN, HPR, HPX, HRG, HSD17B6, HYAL1, INHBC,
ITIH1, ITIH2, ITIH3, ITIH4, KNG1, LDHD, LPA, MAOB, MASP2, MAT1A, MBL2, MLXIPL, MST1, MTARC2, MTND4P20, NAT2, NR1H4, NR1I2, ORM1, ORM2, OTC, PAH, PC, PCK1, PCK2,
PGLYRP2, PIPOX, PLG, PLGLB2, PON1, POR, PROC, PRODH2, RBP4, RGN, RP4-608O15.3, RP5-966M1.6, SAA4, SDS, SEC16B, SELENOP, SERPINA1, SERPINA10, SERPINA11, SERPINA4, SERPINA7, SERPINC1, SERPIND1, SERPINF2, SHMT1,
SLC10A1, SLC22A1, SLC22A7, SLC25A47, SLC28A1, SLC2A2, SLC38A3, SLCO1B1, SLCO2B1, TAT, TDO2, TF, TMEM176A, TMPRSS6, TMT1A, UGT1A1, UGT1A3, UGT1A4, UGT1A9, UGT2B10, UGT2B15, UGT2B4, UGT2B7, UROC1, VTN
